Organism: Homo sapiens
Source: miEAA, miRBase Seed family mature

microRNAs (1):
hsa-miR-8088

microRNA set: CUCGGUA
